type 1 melanocortin receptor binding
Xenopus tropicalis, Gene Ontology annotations

Binding to a type 1 melanocortin receptor.

Identifier: GO:0070996
Parent terms: is a melanocortin receptor binding
Aspect: molecular function
Evidence codes: IBA biological aspect of ancestor

Genes annotated directly (2):
- agrp (agouti related neuropeptide): enables, IBA
- mrap2 (melanocortin 2 receptor accessory protein 2): enables, IBA
